Phenotype: utilization of carbon source: absent (acetate)
Species: Saccharomyces cerevisiae S288C
Database: Saccharomyces Genome Database phenotype annotations
Parent terms: is a utilization of carbon source: absent

Genes whose perturbation gives this phenotype (12):
- SFC1 (Sfc1p): null, classical genetics, defect is observed on minimal medium but not on rich medium PMID:21246628
- FUM1 (fumarase FUM1): null, classical genetics, defect is observed on both rich and minimal media PMID:21246628; null, classical genetics PMID:1587456
- MDH1 (malate dehydrogenase MDH1): null, classical genetics PMID:1986231
- KGD1 (alpha-ketoglutarate dehydrogenase KGD1): null, classical genetics, defect is observed on rich medium but not on minimal medium PMID:21246628
- ICL1 (isocitrate lyase 1): null, classical genetics, defect is observed on both rich and minimal media PMID:21246628
- IDH1 (isocitrate dehydrogenase (NAD(+)) IDH1): null, classical genetics, defect is observed on rich medium but not on minimal medium PMID:21246628
- CIT1 (citrate (Si)-synthase CIT1): null, classical genetics, defect is observed on rich medium but not on minimal medium PMID:21246628
- SGF29 (Sgf29p): null, classical genetics PMID:21734642
- ACO1 (aconitate hydratase ACO1): null, classical genetics, defect is observed on both rich and minimal media PMID:21246628
- SDH1 (succinate dehydrogenase flavoprotein subunit SDH1): null, classical genetics, defect is observed on both rich and minimal media PMID:21246628
- MDH2 (malate dehydrogenase MDH2): null, classical genetics PMID:1986231; null, classical genetics, defect is observed on both rich and minimal media PMID:21246628
- MLS1 (malate synthase MLS1): null, classical genetics, defect is observed on both rich and minimal media PMID:21246628
